HP_IMPAIRED_DISTAL_TACTILE_SENSATION
Homo sapiens, MSigDB 2026.2.Hs, Human Phenotype Ontology

Impaired distal tactile sensation. A reduced sense of touch (tactile sensation) on the skin of the distal limbs. This is usually tested with a wisp of cotton or a fine camel's hair brush, by asking patients to say 'now' each time they feel the stimulus. [https://orcid.org/0000-0002-0736-9199]

Exact source: HP:0006937

Members (26):
- PNPT1 (polyribonucleotide nucleotidyltransferase 1)
- FDXR (ferredoxin reductase)
- RAB7A (RAB7A, member RAS oncogene family)
- SPTLC1 (serine palmitoyltransferase long chain base subunit 1)
- ATL3 (atlastin GTPase 3)
- MORC2 (MORC family CW-type zinc finger 2)
- HARS1 (histidyl-tRNA synthetase 1)
- SPTLC2 (serine palmitoyltransferase long chain base subunit 2)
- SETX (senataxin)
- KLHL9 (kelch like family member 9)
- VCP (valosin containing protein)
- MTRFR (mitochondrial translation release factor in rescue)
- ATL1 (atlastin GTPase 1)
- BSCL2 (BSCL2 lipid droplet biogenesis associated, seipin)
- COX18 (cytochrome c oxidase assembly factor COX18)
- DCAF8 (DDB1 and CUL4 associated factor 8)
- TWNK (twinkle mtDNA helicase)
- MPV17 (mitochondrial inner membrane protein MPV17)
- BAG3 (BAG cochaperone 3)
- NDRG1 (N-myc downstream regulated 1)
- GDAP1 (ganglioside induced differentiation associated protein 1)
- ATXN1 (ataxin 1)
- POLG (DNA polymerase gamma, catalytic subunit)
- DHH (desert hedgehog signaling molecule)
- ARHGAP19 (Rho GTPase activating protein 19)
- ADA2 (adenosine deaminase 2)
